Organism: Homo sapiens
Source: ScType database
Tissue: Liver

Expressed markers (26):
CD14, HLA-DR, NCAM1, CD7, CD24, CD27, CD3G, CD3D, GP1BA, CD19, CD4, ITGAM, CD8A, CD38, ITGAX, IgD, FUT4, MS4A1, IL2RA, CD3E, CEACAM8, PTPRC, CD33, IL3RA, FCGR3B,
KLRD1

Cell type: Immune system cells, Liver
